Organism: Homo sapiens
Source: Enrichr library PFOCR Pathways 2023
Set type: genes read from a pathway figure of a published paper
Resource: https://pfocr.wikipathways.org/

Genes (11):
- AZIN1 (antizyme inhibitor 1)
- DHPS (deoxyhypusine synthase)
- DOHH (deoxyhypusine hydroxylase)
- OAZ1 (ornithine decarboxylase antizyme 1)
- ODC1 (ornithine decarboxylase 1)
- PAOX (polyamine oxidase)
- SAT1 (spermidine/spermine N1-acetyltransferase 1)
- SMO (smoothened, frizzled class receptor)
- SMS (spermine synthase)
- SMS-PS
- SRM (spermidine synthase)

Gene set: PMC5706744 F1
Study: PMC5706744
